nicotine degradation IV
Homo sapiens, HumanCyc, ConsensusPathDB

Genes (17):
- CYP2U1 (cytochrome P450 family 2 subfamily U member 1)
- FMO6P (flavin containing dimethylaniline monoxygenase 6, pseudogene)
- UGT2B11 (UDP glucuronosyltransferase family 2 member B11)
- FMO3 (flavin containing dimethylaniline monoxygenase 3)
- FMO2 (flavin containing dimethylaniline monoxygenase 2)
- INMT (indolethylamine N-methyltransferase)
- CYP2G1P (cytochrome P450 family 2 subfamily G member 1, pseudogene)
- FMO4 (flavin containing dimethylaniline monoxygenase 4)
- UGT1A6 (UDP glucuronosyltransferase family 1 member A6)
- FMO5 (flavin containing dimethylaniline monoxygenase 5)
- CYP2S1 (cytochrome P450 family 2 subfamily S member 1)
- CYP4X1 (cytochrome P450 family 4 subfamily X member 1)
- UGT2B10 (UDP glucuronosyltransferase family 2 member B10)
- CYP2A6 (cytochrome P450 family 2 subfamily A member 6)
- AOX1 (aldehyde oxidase 1)
- UGT1A4 (UDP glucuronosyltransferase family 1 member A4)
- FMO1 (flavin containing dimethylaniline monoxygenase 1)
